GTF3A (general transcription factor IIIA)
Homo sapiens, ChEA3 tissue library, adipose

Content: genes co-expressed with the factor in samples of this tissue

Co-expressed genes (300):
METTL5 TOMM6 MGST2 COX7A1 HINT2 CYSTM1 ATP5PF ATP5PO POLR3GL SVBP LSM3 TMEM14B SOD1 COX6C COMMD7 STX8 FUNDC2 EIF3K ATP5MG COX4I1 ACOT4 SURF1 SNAPIN BTBD6 MRPL24
CHMP2A CCDC107 PPP1R1A NDUFB4 PPCS COPRS ZNF541 C2orf76 RP11-178C3.1 RPS20 BLVRA BLOC1S1 SAP18 IDNK PARL SUCLG1 MSRB2 MT-ND3 CSTA NDUFA1 QDPR NEDD8 MTIF3 PARK7 TIMM10
PFDN1 FAH FAM120AOS PSMB1 ZBED11 POLR2K DCTN6 BRK1 PSMG2 FAM241B PET100 ACAT1 NDUFB9 NDUFS4 COMMD6 VPS29 CALB2 S100B AK2 HMGN3 AMZ2 ZCRB1 RWDD1 LGALS3 MARCHF2
COXFA4 DHRS12 HIKESHI TUSC2 HSPB2 LAMTOR5 TMEM205 ISCU UQCRB POLR2J CKLF ATP5F1E PSMB4 ATP23 RBIS RP11-54D18.2 CZIB CCDC12 NDUFA8 SRP14 NIPSNAP2 TMEM126A SBDS TOMM7 GNG11
PMVK ATP5MK MRPL20 MGST3 TMEM230 PIN4 VAMP5 SMDT1 CISD3 CRYAB EIF4EBP3 PLAAT3 CHCHD4 NTAN1 IAH1 MT-CO3 VTI1B RTRAF COX6B1 GPN3 SMIM19 TTC1 MKKS TRAPPC3 UBL5
COX17 MT-CO2 PSMD4 LYRM9 SLC66A3 HDDC3 NDUFB8 WDR83OS SELENOW ANAPC16 NDUFA12 MTHFS PSMB6 TMEM14C RBX1 SNX3 NDUFB3 GYPC FRG1 RBP4 PPA1 EMC3 NENF PPP1R7 EBAG9
MOCS2 LTAP1 S100A13 THOC7 NDUFA6 FAIM TRMT112 SAT2 SSU72 LYSET HEPN1 NFU1 ATP5F1C PSMA2 ATP5ME CACYBP LAMTOR4 PHYH HIBADH LSM6 GSTK1 SKIC8 RGCC COA5 COPZ2
MRPS28 DNAJC8 RHOXF1 BRF2 IFNGR2 RARRES2 CHPT1 PFDN5 TMEM126B RAB9A TMEM254 TMEM218 ITGAE POLE4 NAA20 VMA22 USE1 BCAP31 AIG1 PCMT1 RBP7 ACOT13 PSMA3 EDF1 RNF130
MRPL40 RMDN3 RPL30 ATP6V0E1 FAM89A PSMC1 CKS1B ESD STRADB UNC50 SMIM30 GABARAPL2 ABHD14B RIDA SMIM20 VEGFB MRPS21 UFC1 POMP NELFE RNF181 ROM1 SERPINB6 GLOD4 NDUFC1
DYNLRB1 CD58 SDHD NGDN RPL23 ATRAID RANGRF INPP5K EIF2B1 EAPP CIB2 ICAM2 ANAPC13 RPL36AL SLC25A28 ATP6V1E1 ENY2 MRPL16 ATP6V1F MRPS33 M1AP MCEE MRPL22 GLYAT NDUFB10
RPL11 ECHS1 IDH3B PEF1 DYNLL1 PITHD1 ZMYND12 NMB C1GALT1C1L SUPT4H1 LYRM1 NR2C2AP NDUFS3 NAXE GPX4 CCDC28A RPL27 FAU TMA7 PTGES3P2 HSD17B8 OCEL1 NDN MSRA IMMP2L
ENSA CYMP MGST1 GOLGA7 CAMTA1 DCTN3 NME4 DEMA1 PRKAG1 PRDX3 ALDOC SH3BGR ATP5MC2 MANBAL NMNAT3 FLAD1 SUB1 SNRNP25 TRAPPC2L TMIE COX4I2 BCAS2 SDHAF3 RNF5 VCF2
